Organism: Homo sapiens
Source: Rat Genome Database disease ontology annotations
Evidence codes: IAGP association of genotype and phenotype

Genes annotated directly (1):
- AASS (aminoadipate-semialdehyde synthase): IAGP from ClinVar PMID:28492532

Disease: Lysine Intolerance
Identifier: DOID:9002093
Parent terms: is a hyperlysinemia
